# protein to membrane docking (GO:0022615)

Organism: Mus musculus
Source: miEAA, GO Annotations indirect mature

microRNAs (1):
- mmu-miR-15a-5p
